Organism: Mus musculus (genes given as human orthologs)
Source: Harmonizome dataset MPO Gene-Phenotype Associations
Set type: phenotype
Association: gene-phenotype associations from phenotyping studies of knockout mice
Measurement: association by various assays depending on phenotype

Genes (81):
- AMER1 (APC membrane recruitment protein 1)
- ANO6 (anoctamin 6)
- BMP5 (bone morphogenetic protein 5)
- BPNT2 (3'(2'), 5'-bisphosphate nucleotidase 2)
- CCN2 (cellular communication network factor 2)
- CHKB (choline kinase beta)
- COL1A1 (collagen type I alpha 1 chain)
- COL2A1 (collagen type II alpha 1 chain)
- CPAP (centrosome assembly and centriole elongation protein)
- CREB3L1 (cAMP responsive element binding protein 3 like 1)
- CYP51A1 (cytochrome P450 family 51 subfamily A member 1)
- EGR2 (early growth response 2)
- ESR1 (estrogen receptor 1)
- ESR2 (estrogen receptor 2)
- EVC (EvC ciliary complex subunit 1)
- EVC2 (EvC ciliary complex subunit 2)
- EVX2 (even-skipped homeobox 2)
- FBN1 (fibrillin 1)
- FGF10 (fibroblast growth factor 10)
- FGF18 (fibroblast growth factor 18)
- FGF9 (fibroblast growth factor 9)
- FGFR3 (fibroblast growth factor receptor 3)
- FLNB (filamin B)
- FMN1 (formin 1)
- FOXC1 (forkhead box C1)
- GDF5 (growth differentiation factor 5)
- GLI2 (GLI family zinc finger 2)
- GLI3 (GLI family zinc finger 3)
- HOXA11 (homeobox A11)
- HOXD11 (homeobox D11)
- HOXD12 (homeobox D12)
- HOXD13 (homeobox D13)
- IFT172 (intraflagellar transport 172)
- IHH (Indian hedgehog signaling molecule)
- IL6ST (interleukin 6 cytokine family signal transducer)
- INPP4B (inositol polyphosphate-4-phosphatase type II B)
- KCTD10 (potassium channel tetramerization domain containing 10)
- LGI4 (leucine rich repeat LGI family member 4)
- LMX1B (LIM homeobox transcription factor 1 beta)
- LNPK (lunapark, ER junction formation factor)
- LTBP1 (latent transforming growth factor beta binding protein 1)
- NABP2 (nucleic acid binding protein 2)
- NPR2 (natriuretic peptide receptor 2)
- OFD1 (OFD1 centriole and centriolar satellite protein)
- PAPPA2 (pappalysin 2)
- PDS5B (PDS5 cohesin associated factor B)
- PHEX (phosphate regulating endopeptidase X-linked)
- PHOSPHO1 (phosphoethanolamine/phosphocholine phosphatase 1)
- PKD1 (polycystin 1, transient receptor potential channel interacting)
- PKDCC (protein kinase domain containing, cytoplasmic)
- POSTN (periostin)
- PRKG2 (protein kinase cGMP-dependent 2)
- PRRX1 (paired related homeobox 1)
- PTHLH (parathyroid hormone like hormone)
- RAB23 (RAB23, member RAS oncogene family)
- RDH10 (retinol dehydrogenase 10)
- RECK (reversion inducing cysteine rich protein with kazal motifs)
- ROR2 (ROR family WNT receptor 2)
- RPL38 (ribosomal protein L38)
- RSPO2 (R-spondin 2)
- RUNX2 (RUNX family transcription factor 2)
- RYK (receptor like tyrosine kinase)
- SC5D (sterol-C5-desaturase)
- SFN (stratifin)
- SFRP2 (secreted frizzled related protein 2)
- SHH (sonic hedgehog signaling molecule)
- SMPD3 (sphingomyelin phosphodiesterase 3)
- SOCS2 (suppressor of cytokine signaling 2)
- SOX9 (SRY-box transcription factor 9)
- SP8 (Sp8 transcription factor)
- TBX15 (T-box transcription factor 15)
- TBX3 (T-box transcription factor 3)
- TFAP2A (transcription factor AP-2 alpha)
- TGFB2 (transforming growth factor beta 2)
- THRA (thyroid hormone receptor alpha)
- TP63 (tumor protein p63)
- VKORC1 (vitamin K epoxide reductase complex subunit 1)
- WNT5A (Wnt family member 5A)
- WNT7A (Wnt family member 7A)
- XYLT1 (xylosyltransferase 1)
- ZEB1 (zinc finger E-box binding homeobox 1)

Gene list: abnormal forelimb zeugopod morphology
any structural anomaly of the distal elements of the forelimb including the radius and ulna (Mammalian Phenotype Ontology, MP_0003855)
Link: http://www.informatics.jax.org/searches/Phat.cgi?id=MP:0003855
